GO term: myelin assembly
Species: Sus scrofa
Database: Gene Ontology annotations
Description: The process in which the wraps of cell membrane that constitute myelin are laid down around an axon in the central or peripheral nervous system.
Identifier: GO:0032288
Synonyms: myelin sheath assembly
Parent terms: is a cellular component assembly involved in morphogenesis; part of myelination
Child terms with annotated genes: paranodal junction assembly (2); central nervous system myelin formation (3)
Aspect: biological process
Evidence codes: IBA biological aspect of ancestor; IEA electronic annotation

Genes annotated directly (3):
- PLLP (plasmolipin): involved in, IEA
- PMP22 (peripheral myelin protein 22): involved in, IBA
- TPPP (tubulin polymerization promoting protein): involved in, IEA

Further genes annotated to more specific terms (5):
CNTNAP1 CD9 MAG TENM4 CNTN1
